Organism: Homo sapiens
Source: DisGeNET, all sources
Class: Disease or Syndrome

Score 0.3 or more (1):
WT1

Score below 0.1, mostly text-mined (14):
VEGFA, ACTB, AFP, EGF, EGFR, FN1, NR5A1, GRM5, PAX2, PDGFA, PKD2, TNF, VDR, KTWS

Disease: Denys-Drash Syndrome
UMLS: C0950121
